# HOXA3 (homeobox A3)

Organism: Homo sapiens
Source: ChEA3 tissue library, innate immunity
Content: genes co-expressed with the factor in samples of this tissue

Co-expressed genes (300):
HOXA13, HOXA9, GOLGA8R, HOXA11, HOXA10, RP11-12A20.6, HOXC5, BOD1L2, RP11-555K2.2, HOXC10, H3C3, HOXC4, GOLGA8N, AC055876.1, RP11-578F21.10, GOLGA8M, GLO1, BMI1, ERLIN1, ADGRA2, H3C2, PDCD6IPP2, UROC1, GFI1, CLEC2B,
CLEC2A, H2BC13, RP11-382B18.5, IRX3, MYB, PDK1, LYST, CTSG, CAB39L, MCIDAS, CCDC144A, RP11-578F21.13, PDYN, H2BC17, PPARGC1A, RAB44, GOLGA8J, CYP11B1, AC073621.2, H2AC13, AC159540.14, CCDC144BP, RNF220, NDUFB4P6, UHRF2P1,
HOXC6, PRTG, RP11-162G10.1, H3C10, FDFT1, ATP8B3, COX8C, CTD-2566J3.2, H2AC11, ANKRD36C, KRT18P60, ZNHIT1P1, SETDB2, ANKRD28, VCX3A, MEIS1, CCDC136, RP11-567O18.1, H2BC7, ANKRD27, TMEM247, AFF2, CEP152, S100P, H3C15,
H3C14, NANOGNBP3, NXPE1, GRAMD4P4, AC006960.5, RP3-431P23.2, RP11-362B23.1, PPP1R26P2, SEPTIN14P24, OR7E25P, MRM3P1, RP11-449I17.9, RPS2P25, H2BC11, RP11-588D3.1, OR4A10P, HMGN1P6, ANKRD30BL, RP11-255M6.1, NDUFB4P7, KPRP, IGKV3-34, RP11-170L3.6, RPL29P32, PRB4,
CTD-3073N11.5, RP11-396C23.3, VN2R3P, RP11-19P22.2, OR1M4P, H2BC1, OR13C2, S100A7A, OR8B7P, NDUFA3P6, RP11-815J4.6, RP11-528M18.3, RP11-1379J22.7, SERF1AP1, PRAMEF9, SMAD2, DRC11L, RP5-1173P7.1, VN1R96P, RP13-347D8.1, KB-1592A4.16, PIGPP4, ACKR5, AC144838.3, OR7E87P,
H2BC5, OR51A8P, OR7C1, UMOD, RP11-529J17.3, KRTAP25-1, RPS6P12, PIGPP2, CLTCL1, IGHVII-51-2, MKRN5P, RP11-535I24.2, RP11-747H7.1, RP4-620E11.5, FXYD4, DOCK11P1, ZNRF2P3, RP11-137P24.5, CTB-10G5.1, TSC22D3, ZNF318, KRT18P49, NTSR2, MFRP, RP11-1060J15.5,
WHAMMP2, OR6P1, ARL2BPP7, COMMD3, CT47B1, RP11-72M10.8, MED28P6, RP11-39H3.1, ZNF442, AC074141.3, CTD-3020H12.3, MYCBP2, CT47A6, MAP7D3, MSH5, OR51F1, CCDC15, MTND4P2, FAM90A11, NXF3, AC018712.2, USP32P1, OR7E116P, SRSF11, MAGEA1,
ARHGAP8, HMGN1P32, OR4K5, AC018892.3, H3C7, HERC2P9, FOXI2, MUC2, RP1-288M22.1, MTND1P29, RP5-1116H23.1, STAR, RP11-932O9.3, CTB-158E9.2, RP11-313I2.8, RP11-129O7.2, CTC-344H19.6, GOLGA8Q, ABCB10P4, NCAPGP2, AF238378.7, DENND3, CTC-559E9.12, RP1-8B22.2, LL0XNC01-73E8.1,
AC109815.2, GALK2, H4C11, AZU1, HTR3E, RP11-313I2.10, SNRPGP14, METTL21A, SLC25A12, ACP4, MUCL3, MTND2P11, CUL7, OR52B4, NAP1L6P, ANKRD36, NT5DC3, RP11-683L23.6, MRPS35P3, RP11-232D9.2, INSR, SRD5A3P1, FBXO9, MTND3P9, GOLGA2P9,
OR7E35P, SOHLH2, ARIH1, PPP1R2C, OR4F28P, H2AC17, OR4K1, PAQR6, ARHGAP11A, RP3-431A14.4, OR4D7P, ERVW-2, H2AC21, FRG2IP, SPATA31A3, MRPL42P6, CYP2G1P, OR4C5, AL590762.10, POTEM, NBPF9, ENPP7P13, ABCB10P1, RP1-90J20.10, KLF8P1,
RAB37, TRIM51HP, RP11-646E18.3, HOXA6, MTND2P13, ATP8B4, NSRP1P1, AVL9, CYP46A1, SLC26A9, RP11-241I20.5, CMB9-22P13.1, OR52E8, TAF8, KLK3, UNC79, PHACTR3, RP11-986E7.2, PCMTD1P3, TYRO3, KRTAP5-7, MAVS, ACACB, NKTR, ADIG,
RP11-134N8.2, MPPE1P1, PRB2, OR6X1, RP11-632K20.7, RP11-180P8.4, DTWD1, CTB-52I2.4, TMC3, RP11-19J5.1, RP11-578F21.6, RPL23AP17, RP11-122C5.2, MSRB3, RP11-9G10.1, SLC22A8, CTD-2540L5.9, CH507-254M2.6, TIGD1, SSX6P, H2AC4, ADAM32, TAX1BP1, LLPHP1, SLC35G5
